Set: PDGFRB human kinase ARCHS4 coexpression
Species: Homo sapiens
Database: Enrichr library ARCHS4 Kinases Coexp
Set type: genes whose expression correlates most with the named gene across public RNA-seq samples
Resource: http://amp.pharm.mssm.edu/archs4

Genes (298):
PTPRM, PTK7, PCDHGA12, ADAMTS1, COL3A1, COL4A1, NBL1, LMNA, CERCAM, IL6ST, PHLDB1, ZBTB4, TIMP2, FBLN2, LRP1, TEAD1, CLIC4, MMP2, PDGFRA, SERPINH1, SNAI2, LAMC1, HDLBP, PALM2AKAP2, CCDC80,
ATP2B4, QSOX1, VASN, MAP4, GPC1, SLC2A10, TWIST2, CALD1, IRAG1, CKAP4, TBX18, ADAMTS2, EXT1, TWIST1, OSR2, TGFB1I1, OSR1, LOXL2, HSPB6, LZTS2, H6PD, GPX8, TGFBR3, MYH9, TRAM2,
P3H1, RCN3, SSC5D, TGFBR2, NFIX, CREB3L1, SLC12A4, EVA1B, LPAR1, ACKR4, KANK2, POFUT2, AMOTL2, LTBP2, CLDN11, MXRA8, SH3PXD2A, C1QTNF1, MYO1D, MICAL2, CYTH3, ITGA1, CYB5R3, FSTL1, PRRX1,
SH3PXD2B, NFATC4, MMP14, OLFML2A, RRBP1, ABL1, EPAS1, AFAP1, CD248, SVEP1, TBC1D2B, PLAC9, ITGB5, TPM2, CSPG4, PTGIS, COL18A1, THBS2, CDH11, SCARF2, COL1A2, CRTAP, MRGPRF, MGLL, P3H3,
MXRA5, ENG, ITGA11, CLEC3B, MXD4, DCN, SEMA5A, MXRA7, HTRA3, MARVELD1, LAMB1, NTN4, SPARC, COL5A1, ITGA5, SEC61A1, STARD13, CRIM1, MAP3K6, ZC3H7B, FRMD6, CTSK, ELN, PODN, ABI3BP,
SLC39A13, RECK, CCN4, ACTN1, RHBDF1, PXDN, JCAD, SOD3, FMOD, SORBS3, B3GNT9, CHPF, ADAMTS12, KIRREL1, LTBP1, HEG1, GREM1, EDNRA, PRELP, SMPD1, HTRA1, COL4A2, FBLN5, COL8A1, CLMP,
NIBAN2, SMTN, FAM114A1, TSPAN4, DLC1, IGFBP5, ARHGEF17, TWSG1, SELENON, OSMR, PLOD1, CD151, SCARA3, CTHRC1, ECE1, PXDC1, CEMIP, CYBRD1, COL16A1, PDLIM7, EVC, TMTC1, DKK3, COL14A1, COL15A1,
ZBTB47, TAGLN, TBX3, ADAMTS15, IL1R1, ANGPTL2, PLPP3, TPM4, SRPX, ADAMTSL1, MFAP4, LAMA4, ISLR, BMP1, SEPTIN11, ANXA6, LTBP4, NDST1, PARVA, CD81, ALDH1L2, VEGFC, EMILIN1, MYLK, MYL9,
CPZ, LRP10, ATP8B2, DOCK1, PCDHGA4, CTIF, COL5A2, PLXNB2, DMPK, DDR2, PCDH18, RPS6KA2, FN1, OLFML1, LRRC32, SNX33, CPXM2, PRRX2, COL12A1, ZCCHC24, MRC2, THY1, ANTXR1, NOTCH3, CCN2,
GAS1, SLIT3, PCDHGB5, GAS6, ITGBL1, IGFBP4, MYO1C, MEDAG, NID1, LAMA2, CALU, ZNF469, MEGF6, RRAS, MYOF, TNS1, TNS2, PLBD2, SNX9, BGN, PALLD, FKBP9, TLN1, NFIC, EHD2,
BDKRB2, C1QTNF5, CYGB, PCOLCE, TEAD3, NID2, C1R, SNED1, PAMR1, LOX, PEAR1, DAB2, ADAM33, LAMB2, IGFBP7, TNXB, COL6A2, EFEMP2, NUCB1, LAYN, MFGE8, TMEM119, COL6A3, PLXND1, COPZ2,
HIC1, CAVIN1, FERMT2, NAGLU, CCDC3, SYDE1, ITGB1, FBLN1, LOXL1, COL1A1, SASH1, AEBP1, PIP5K1C, FKBP10, TSPAN9, FBN1, C1S, LGALS1, CNOT12, SULF1, TNS3, GLIS2, ADGRA2
